DIPK1C (Homo sapiens): relations recorded in curated interaction databases

DIPK1C interacts with NSDHL (IntAct/BioGRID) [PMID 30021884].